Relations of Homo sapiens SEC11A in curated interaction databases, through Pathway Commons

SEC11A interacts with ACE2 (BioGRID) [PMID 36057605]; ADAM30 (BioGRID) [PMID 33961781]; ADAM33 (BioGRID) [PMID 32296183]; AMHR2 (BioGRID) [PMID 33961781]; ARF6 (IntAct) [PMID 17353931]; ASIC1 (BioGRID) [PMID 33961781]; BCHE (IntAct/BioGRID) [PMID 32296183]; BIRC3 (BioGRID) [PMID 30948266]; CA9 (BioGRID) [PMID 28692057]; CANX (BioGRID) [PMID 35271311]; CCDC47 (BioGRID) [PMID 35271311]; CCR1 (BioGRID) [PMID 33961781]; CDC42 (BioGRID) [PMID 31871319]; CFTR (IntAct) [PMID 36012204]; CIT (BioGRID) [PMID 31586073]; CSNK2B (BioGRID) [PMID 21988832]; DNAJC2 (BioGRID) [PMID 35271311]; DNASE1L1 (BioGRID) [PMID 33961781]; EIF1B (IntAct) [PMID 17353931]; EMC1 (BioGRID) [PMID 27342126]; ESR2 (BioGRID) [PMID 29509190]; EVC2 (IntAct/BioGRID) [PMID 26638075]; FBXL14 (BioGRID) [PMID 33961781]; FBXO2 (BioGRID) [PMID 33961781]; FBXO6 (BioGRID) [PMID 22268729, 33961781].
SEC11A interacts with GABRE (BioGRID) [PMID 26186194, 33961781]; GOLGA7 (BioGRID) [PMID 33961781]; GPC1 (IntAct/BioGRID) [PMID 28514442, 33961781]; H3-4 (IntAct/BioGRID) [PMID 30021884]; HLA-B (IntAct) [PMID 17353931]; HNF4A (BIND) [PMID 14988562]; HOOK2 (IntAct) [PMID 34882091]; IDS (BioGRID) [PMID 33961781]; KLRK1 (BioGRID) [PMID 33961781]; LAMP1 (IntAct/BioGRID) [PMID 29568061]; LGALS9 (BioGRID) [PMID 31995728]; LMBR1L (BioGRID) [PMID 31073040]; LRRC59 (BioGRID) [PMID 34079125]; LRRK2 (IntAct) [PMID 31046837]; LYPD3 (BioGRID) [PMID 33961781]; LYPD6B (BioGRID) [PMID 33961781]; MCM2 (BioGRID) [PMID 25963833]; MIA2 (BioGRID) [PMID 33961781]; MIA3 (BioGRID) [PMID 33961781]; NCLN (BioGRID) [PMID 35271311]; NR3C1 (BioGRID) [PMID 31182584]; NUPR1 (IntAct/DIP/BioGRID) [PMID 16478804, 19650074]; OTULINL (BioGRID) [PMID 31056421]; OVOL2 (BioGRID) [PMID 35896951]; P2RX1 (BioGRID) [PMID 33961781].
SEC11A interacts with PDIA4 (BioGRID) [PMID 34079125]; PLAUR (BioGRID) [PMID 33961781]; PRTN3 (BioGRID) [PMID 33961781]; PTPRN2 (BioGRID) [PMID 28675297]; PVRIG (BioGRID) [PMID 33961781]; RB1CC1 (BioGRID) [PMID 34226595]; RHOA (BioGRID) [PMID 31871319]; RHOD (BioGRID) [PMID 31871319]; RHOF (BioGRID) [PMID 31871319]; RHOG (BioGRID) [PMID 31871319]; RNF13 (BioGRID) [PMID 33961781]; RNF2 (BioGRID) [PMID 24457600]; RNF4 (BioGRID) [PMID 29180619]; RTN4R (BioGRID) [PMID 33961781]; RYBP (IntAct) [PMID 34316702]; SLC35F6 (BioGRID/HPRD) [PMID 16169070]; SPCS1 (BioGRID) [PMID 33961781]; SPCS2 (BioGRID) [PMID 33961781]; SPCS3 (BioGRID) [PMID 33961781]; SSMEM1 (BioGRID) [PMID 33961781]; ST3GAL3 (BioGRID) [PMID 33961781]; ST7 (BioGRID) [PMID 29395067]; TCTN1 (IntAct/BioGRID) [PMID 26638075]; TCTN2 (IntAct/BioGRID) [PMID 26638075]; TCTN3 (IntAct/BioGRID) [PMID 26638075].
SEC11A interacts with TGOLN2 (BioGRID) [PMID 35696571]; TM2D3 (BioGRID) [PMID 33961781]; TMEM106B (BioGRID) [PMID 33545068]; TMEM17 (IntAct/BioGRID) [PMID 26638075]; TMEM216 (IntAct/BioGRID) [PMID 26638075]; TMEM67 (IntAct/BioGRID) [PMID 26638075]; TNFRSF14 (IntAct/BioGRID) [PMID 17353931]; TRAF6 (IntAct) [PMID 17353931]; TREM1 (BioGRID) [PMID 33961781]; TRIM28 (BioGRID) [PMID 29955894]; TRIM67 (BioGRID) [PMID 36215168]; TSPAN5 (BioGRID) [PMID 33961781]; TTYH1 (BioGRID) [PMID 33961781]; UPK1A (BioGRID) [PMID 33961781]; VAPA (BioGRID) [PMID 35271311]; WNT6 (BioGRID) [PMID 33961781]; ZACN (BioGRID) [PMID 33961781].
SEC11A is in a complex with SPCS1 (IntAct) [PMID 14681455, 34388369]; SPCS2 (IntAct) [PMID 14681455, 34388369]; SPCS3 (IntAct) [PMID 14681455, 34388369].